microRNA set: Rnf165
Species: Mus musculus
Database: miEAA, miRTarBase mature

microRNAs (10):
- mmu-miR-335-3p
- mmu-miR-412-3p
- mmu-miR-882
- mmu-miR-149-5p
- mmu-miR-185-5p
- mmu-miR-3473a
- mmu-miR-1199-5p
- mmu-miR-5101
- mmu-miR-1983
- mmu-miR-703
